neuregulin receptor activity
Gallus gallus, Gene Ontology annotations

Combining with a neuregulin, a member of the EGF family of growth factors, and transmitting the signal from one side of the membrane to the other to initiate a change in cell activity.

Identifier: GO:0038131
Synonyms: NRG receptor activity
Parent terms: is a transmembrane signaling receptor activity
Aspect: molecular function
Evidence codes: IBA biological aspect of ancestor; IEA electronic annotation

Genes annotated directly (2):
- ERBB3 (erb-b2 receptor tyrosine kinase 3): enables, IBA; IEA
- ERBB4 (erb-b2 receptor tyrosine kinase 4): enables, IEA
